Gene list: cardiovascular risk
Species: Homo sapiens
Database: Harmonizome dataset GAD Gene-Disease Associations
Description: disease cluster belonging to disease group cardiovascular (Genetic Association Database)
Set type: disease
Association: gene-disease associations curated from genetic association studies
Measurement: genetic association by data aggregation from genome-wide association and other genetic association studies

Genes (23):
- ACE (angiotensin I converting enzyme)
- AGTR2 (angiotensin II receptor type 2)
- APOB (apolipoprotein B)
- APOC3 (apolipoprotein C3)
- APOE (apolipoprotein E)
- F12 (coagulation factor XII)
- F13A1 (coagulation factor XIII A chain)
- F2 (coagulation factor II, thrombin)
- F5 (coagulation factor V)
- FGB (fibrinogen beta chain)
- HNF1A (HNF1 homeobox A)
- IL10 (interleukin 10)
- ITGB3 (integrin subunit beta 3)
- MMP3 (matrix metallopeptidase 3)
- MTHFR (methylenetetrahydrofolate reductase)
- NOS3 (nitric oxide synthase 3)
- NRG1 (neuregulin 1)
- OLR1 (oxidized low density lipoprotein receptor 1)
- PON1 (paraoxonase 1)
- PON2 (paraoxonase 2)
- PPARG (peroxisome proliferator activated receptor gamma)
- PROCR (protein C receptor)
- SERPINE1 (serpin family E member 1)
